Influenza A virus (A/goose/Guangdong/1/1996(H5N1)) nonstructural protein 1 (gene: NS1)
Homo sapiens, Enrichr library Virus-Host PPI P-HIPSTer 2020

Set type: human proteins that interact, or are predicted to interact, with a virus or viral protein
Resource: http://phipster.org/

Genes (20):
- APP (amyloid beta precursor protein)
- ARHGEF4 (Rho guanine nucleotide exchange factor 4)
- BRCA1 (BRCA1 DNA repair associated)
- FN1 (fibronectin 1)
- GRB2 (growth factor receptor bound protein 2)
- RAD23B (RAD23 nucleotide excision repair protein B)
- SFN (stratifin)
- SRC (SRC proto-oncogene, non-receptor tyrosine kinase)
- STAT1 (signal transducer and activator of transcription 1)
- STAT3 (signal transducer and activator of transcription 3)
- STX1B (syntaxin 1B)
- TERF1 (telomeric repeat binding factor 1)
- TERF2 (telomeric repeat binding factor 2)
- TPM1 (tropomyosin 1)
- YWHAB (tyrosine 3-monooxygenase/tryptophan 5-monooxygenase activation protein beta)
- YWHAE (tyrosine 3-monooxygenase/tryptophan 5-monooxygenase activation protein epsilon)
- YWHAG (tyrosine 3-monooxygenase/tryptophan 5-monooxygenase activation protein gamma)
- YWHAH (tyrosine 3-monooxygenase/tryptophan 5-monooxygenase activation protein eta)
- YWHAQ (tyrosine 3-monooxygenase/tryptophan 5-monooxygenase activation protein theta)
- YWHAZ (tyrosine 3-monooxygenase/tryptophan 5-monooxygenase activation protein zeta)
